Term: hereditary spastic paraplegia 2
Species: Homo sapiens
Database: DISEASES (Jensen lab), knowledge channel; confidence from 1 to 5
Description: A hereditary spastic paraplegia that has material basis in mutation in the PLP1 gene on chromosome Xq22.2.
Identifier: DOID:0110773
Synonyms: spastic paraplegia 2; spastic paraplegia type 2; SPG2; SPPX2; X-linked spastic paraplegia 2
Parent terms: is a X-linked recessive disease; is a hereditary spastic paraplegia

Genes annotated directly (1):
- PLP1 (proteolipid protein 1): confidence 5, MedlinePlus
